Organism: Homo sapiens
Source: miEAA, miRPathDB Reactome mature

microRNAs (8):
- hsa-miR-4643
- hsa-miR-205-5p
- hsa-miR-221-3p
- hsa-miR-203a-3p
- hsa-miR-222-3p
- hsa-miR-23b-3p
- hsa-miR-27a-3p
- hsa-miR-29b-1-5p

microRNA set: Regulation of KIT signaling
